Organism: Homo sapiens
Source: Rat Genome Database disease ontology annotations
Further genes annotated only to more specific terms: 7079
Evidence codes: HEP high-throughput expression pattern; IAGP association of genotype and phenotype; IDA direct assay; IEP expression pattern; IGI genetic interaction; IMP mutant phenotype; ISO sequence orthology; ISS sequence or structural similarity

Genes annotated directly (405):
- A1CF: IAGP from ClinVar PMID:25741868
- ABCB1: IAGP from ClinVar PMID:25741868
- ABCG2: IAGP from ClinVar PMID:25741868
- ABRAXAS1 (abraxas 1, BRCA1 A complex subunit): IAGP from ClinVar PMID:25741868
- ACE: susceptibility, IAGP PMID:23828384
- ACKR1: ameliorates, IDA PMID:16313795
- ACSL3: IEP PMID:23512947 | disease progression, IAGP PMID:28977883
- ADAM28 (ADAM metallopeptidase domain 28): exacerbates, IMP PMID:19549921
- ADIPOQ: IAGP PMID:18451143; IEP PMID:16019138; IEP PMID:17192291
- ADIPOR1: IAGP PMID:18451143
- ADM: IMP PMID:16841081
- ADSL (adenylosuccinate lyase): ISO PMID:2937404 | severity, IEP PMID:3690833
- AGR2: disease progression, IEP PMID:16598187
- AGT: IAGP PMID:23828384; IEP PMID:23374911 | susceptibility, IAGP PMID:16823505
- AGTR1: IAGP PMID:23828384
- AIF1L: severity, IEP PMID:30233209
- AIM2: IAGP from ClinVar PMID:25741868
- AKR1A1 (aldo-keto reductase family 1 member A1): IEP PMID:25526449
- AKT1: IAGP from OMIM; IAGP from ClinVar PMID:17611497
- ALOX12: disease progression, IEP PMID:19282568
- ALOX5AP: IAGP PMID:18843019
- AMH (anti-Mullerian hormone): onset, IEP PMID:19820206
- ANTXR1: disease progression, IEP PMID:17016666
- ANXA7: disease progression, IEP PMID:15073110
- APC: IAGP from ClinVar PMID:25741868; ISS from MouseDO
- APEX1: susceptibility, IAGP PMID:18701435
- APOC3: disease progression, IEP PMID:28715644
- APOE: susceptibility, IAGP PMID:15830139
- AREG: IMP PMID:16438846
- ARID1A: treatment, IMP PMID:26069190
- ASF1B: disease progression, IEP PMID:21179005
- ATM: IAGP from ClinVar; IAGP from OMIM; IAGP from ClinVar PMID:10330348; 35 more | susceptibility, IAGP PMID:11200774
- ATR (ATR checkpoint kinase): IAGP from ClinVar PMID:26845104
- BAD: disease progression, IEP PMID:17004114
- BAG1: disease progression, IEP PMID:11181661
- BARD1: IAGP from ClinVar; IAGP from ClinVar PMID:12832489; IAGP from ClinVar PMID:15342711; 12 more | severity, IEP PMID:16152612 | susceptibility, IAGP from OMIM; IAGP PMID:14550946; IAGP PMID:16768547; 1 more
- BAX: disease progression, IEP PMID:17626754
- BCAR1: severity, IEP PMID:15448007
- BCAS2: IAGP PMID:12169396
- BCAS3: IEP PMID:16855396
- BCL2L1: IAGP from ClinVar PMID:25741868; IDA PMID:16850344
- BECN1: disease progression, IEP PMID:33292020
- BIK: IMP PMID:14633680
- BIRC2: IMP PMID:12218061
- BIRC6: IAGP from ClinVar PMID:25741868
- BMP4: IEP PMID:17004110
- BMP6: IEP PMID:17004110
- BMP7: IEP PMID:17004110
- BMPR1A: IAGP from ClinVar PMID:18823382; IAGP from ClinVar PMID:22703879
- BRCA1: IAGP from ClinVar; IAGP from ClinVar PMID:10200350; IAGP from ClinVar PMID:10326698; 58 more | susceptibility, IAGP PMID:7907678; IEP PMID:18204050
- BRCA2 (BRCA2 DNA repair associated): IAGP from ClinVar; IAGP from OMIM; IAGP from ClinVar PMID:10417300; 69 more
- BRIP1 (BRCA1 interacting DNA helicase 1): IAGP from ClinVar; IAGP from OMIM; IAGP from ClinVar PMID:11301010; 11 more | onset, IAGP PMID:11301010 | susceptibility, IAGP PMID:17033622; IAGP PMID:19536649; IAGP PMID:23357080
- BTG2: IEP PMID:16849553
- C11orf65: IAGP from ClinVar PMID:11443540; IAGP from ClinVar PMID:17623063; IAGP from ClinVar PMID:19781682; 2 more
- CASP3: IEP PMID:23979166 | severity, IEP PMID:18227733
- CASP7: disease progression, IDA PMID:23979166
- CASP8: IAGP from OMIM; IAGP from ClinVar PMID:24033266
- CASP9: IEP PMID:17011986
- CAV1: IAGP PMID:21965771; IDA PMID:15375584; ISS from MouseDO | disease progression, IEP PMID:21585620
- CBX7: severity, IMP PMID:25351982
- CCNB1: IDA PMID:19223507 | disease progression, IEP PMID:19957331
- CCND2: disease progression, IDA PMID:30308939
- CCNE1: disease progression, IEP PMID:17483245
- CCNG1: treatment, ISO PMID:23791885
- CCR5: IEP PMID:24301790 | disease progression, IAGP PMID:14597737
- CCR6: disease progression, IEP PMID:21624121
- CD55: disease progression, IEP PMID:15102687; IEP PMID:18676748
- CDC25C: IEP PMID:15567944
- CDC73: exacerbates, HEP PMID:29221126
- CDH1: IAGP from ClinVar; IAGP from OMIM; IAGP from ClinVar PMID:11196175; 10 more
- CDH13: IDA PMID:17764565; IEP PMID:8673923
- CDK1: disease progression, IEP PMID:17956886 | susceptibility, IAGP PMID:19377877
- CDK13: severity, IEP PMID:33292020
- CDK2: disease progression, IEP PMID:18236071
- CDK20: IAGP from ClinVar PMID:25741868
- CDK4: disease progression, IEP PMID:16440198
- CDKN1B: IAGP PMID:18174243; IEP PMID:12244302; IMP PMID:18030569
- CDKN1C (cyclin dependent kinase inhibitor 1C): IAGP from ClinVar PMID:22634751
- CDKN2A: IAGP from ClinVar PMID:26845104 | susceptibility, IAGP PMID:10922411
- CFB: treatment, IEP PMID:15274022
- CGA: disease progression, IEP PMID:11687975
- CHD1L: IAGP from ClinVar PMID:25741868
- CHD4: HEP PMID:28486105
- CHEK2: IAGP from ClinVar; IAGP from ClinVar PMID:10617473; IAGP from ClinVar PMID:12049740; 11 more | susceptibility, IAGP PMID:11967536; IAGP PMID:17145815; IAGP PMID:18085035
- CHI3L1: severity, IEP PMID:12889595
- CLU: disease progression, IAGP PMID:22037783
- COL2A1: IAGP from ClinVar PMID:25741868
- COMT: IEP PMID:17507616 | disease progression, IAGP PMID:17429315 | susceptibility, IAGP PMID:17562079
- CRP: IEP PMID:21139810
- CRYAB: IAGP from ClinVar PMID:24033266
- CSF1: IEP PMID:18172291
- CSF1R: disease progression, IEP PMID:14734466 | treatment, ISO PMID:25385645
- CSMD3: IAGP from ClinVar PMID:25741868
- CSNK2A1: IEP PMID:11827167
- CTCF: severity, IEP PMID:19737964
- CTLA4: IAGP PMID:17825114; IEP PMID:20482250
- CTNNA1: IAGP from ClinVar PMID:25741868
- CTR9 (CTR9 component of Paf1/RNA polymerase II complex): IAGP from ClinVar PMID:25741868
- CTSB: IEP PMID:9508185
- CTSD: IMP PMID:12140763
- CYB5R3: susceptibility, IAGP PMID:25225034
- CYP17A1: IAGP PMID:12631398
- CYP19A1: IAGP PMID:16875543 | treatment, IAGP PMID:23643682; IMP PMID:7053713
- CYP1A1 (cytochrome P450 family 1 subfamily A member 1): IAGP PMID:18497059; IAGP PMID:21418988
- CYP1A2: IAGP PMID:18497059
- CYP1B1 (cytochrome P450 family 1 subfamily B member 1): susceptibility, IAGP PMID:10739169
- CYP2C19: treatment, IAGP PMID:26799162
- DDR1: IEP PMID:31578591
- DDX3X: exacerbates, HEP PMID:28761359
- DLL4: disease progression, IEP PMID:20167860
- DROSHA: IAGP from ClinVar PMID:25741868
- DUSP1: IEP PMID:12618338; IEP PMID:9724088 | disease progression, IEP PMID:19417026 | severity, IDA PMID:22333693
- DUSP6: IEP PMID:12618338
- EBAG9: IAGP PMID:12160478
- EED: IAGP from ClinVar PMID:25741868
- EGFR: IEP PMID:17465220
- EGR1: IEP PMID:9212230; ISO PMID:9212230
- EIF3H: IAGP PMID:10362802
- ENG: treatment, IMP PMID:11691802
- EPO: IEP PMID:12118093
- EPOR: IEP PMID:12118093
- ERCC1 (ERCC excision repair 1, endonuclease non-catalytic subunit): susceptibility, IAGP PMID:15958648
- ERCC2: susceptibility, IAGP PMID:15598761
- ERCC8 (ERCC excision repair 8, CSA ubiquitin ligase complex subunit): IAGP from ClinVar PMID:25741868
- ESCO2: IAGP from ClinVar PMID:25741868
- ESR1 (estrogen receptor 1): IAGP from OMIM; IAGP PMID:17553133; ISS from MouseDO | disease progression, IAGP PMID:19320640 | susceptibility, IAGP PMID:15604249; IAGP PMID:19636371 | treatment, IEP PMID:19011961
- ESR2: IAGP PMID:17904846 | susceptibility, IAGP PMID:14633679; IAGP PMID:15604249; IAGP PMID:16261413; 5 more | treatment, ISO PMID:23700476
- EXO1: IAGP from ClinVar PMID:25741868
- EXT1: IAGP from ClinVar PMID:28492532
- F10: IAGP PMID:25407022
- F11R: disease progression, IEP PMID:19533747
- F5: IAGP PMID:25407022
- F7: IEP PMID:19996301
- FANCA: IAGP PMID:23021409
- FANCB: IAGP from ClinVar PMID:28492532
- FANCC: IAGP from ClinVar; IAGP PMID:23028338; IAGP from ClinVar PMID:28492532
- FANCD2 (FA complementation group D2): IAGP PMID:16679306; IAGP from ClinVar PMID:25741868; IEP PMID:23897704
- FANCE (FA complementation group E): IAGP from ClinVar PMID:25741868
- FANCI: IAGP from ClinVar PMID:25741868
- FAS: susceptibility, IAGP PMID:17183065
- FEN1: IAGP from ClinVar PMID:25741868 | disease progression, IEP PMID:19010819
- FGF2: disease progression, IEP PMID:14715109 | susceptibility, IEP PMID:12184408
- FGF8: IEP PMID:10023681
- FGFR2: IAGP PMID:17529967; IAGP PMID:17529973 | exacerbates, ISO PMID:23185502
- FGFR3: IEP PMID:11329138
- FH: IAGP from ClinVar
- FLCN: IAGP from ClinVar PMID:25741868
- FLNA: IAGP from ClinVar PMID:25741868
- FLT1: ISO PMID:10604730
- FOXA1 (forkhead box A1): disease progression, IGI PMID:27524420
- FOXD1: IAGP from ClinVar PMID:25741868
- FUBP1 (far upstream element binding protein 1): exacerbates, IEP PMID:27157613
- GHR: IEP PMID:17287408
- GHRH: IEP PMID:1973621
- GNRH1: severity, IAGP PMID:17692113
- GPHN: IAGP from ClinVar PMID:25741868
- GPX1: susceptibility, IAGP PMID:14744747
- GRB2: treatment, IDA PMID:17372910
- GSTM1: IAGP PMID:15302996 | treatment, IAGP PMID:23812950
- GSTP1: treatment, IAGP PMID:23812950
- GSTT1: susceptibility, IAGP PMID:10564681
- H19: susceptibility, IAGP PMID:18708391
- HERPUD1: IAGP from ClinVar PMID:25741868
- HFE: susceptibility, IAGP PMID:14973098
- HLA-DQA1 (major histocompatibility complex, class II, DQ alpha 1): IAGP PMID:21245432
- HLA-DRB1: IAGP PMID:16799707 | susceptibility, IAGP PMID:11349219
- HMMR: susceptibility, IAGP from OMIM
- ICAM1: IEP PMID:7686390
- IFNG: susceptibility, IAGP PMID:15900487
- IGF1: susceptibility, ISO PMID:17584969
- IGF1R: IEP PMID:21047775
- IGF2: IEP PMID:18719053
- IGFBP1: IEP PMID:10069662
- IGFBP3: IAGP PMID:15298948; IEP PMID:10069662; IEP PMID:17287408
- IGFBP6: IEP PMID:10069662
- IGFBP7: ameliorates, HEP PMID:34606580
- IKBKB (inhibitor of nuclear factor kappa B kinase subunit beta): susceptibility, IAGP PMID:22562547
- IL13RA2: treatment, IMP PMID:11748276; IMP PMID:17438063
- IL18: IAGP PMID:19152241; IEP PMID:12209760
- IL1B: susceptibility, IAGP PMID:21653279
- IL6: susceptibility, IAGP PMID:17594514
- INSR: IEP PMID:8518410 | severity, IEP PMID:17221153
- ITGA1: IEP PMID:9408292
- JUN: IEP PMID:16733206
- KAT2B: severity, IEP PMID:22199269
- KAT5: severity, IEP PMID:22199269
- KAT6B: IAGP PMID:23800003
- KAT7: severity, IEP PMID:21040551
- KAT8: severity, IEP PMID:22199269
- KDM1A: ISO PMID:23516587 | severity, IEP PMID:22199269
- KDM3B: severity, IEP PMID:23266085
- KDM4A: severity, IEP PMID:22199269
- KDM4B: severity, IEP PMID:21445275 | treatment, IMP PMID:21445275
- KDM4C: severity, IAGP PMID:24952432
- KDM5A: severity, IEP PMID:23266085
- KDM5B: treatment, IMP PMID:21369698
- KDM5C: severity, IEP PMID:22199269
- KDM6A: severity, IEP PMID:22199269; IEP PMID:23266085
- KDM8: IEP PMID:20457893
- KDR: IEP PMID:10371349
- KISS1R: severity, IEP PMID:17914099
- KIT: IAGP from ClinVar PMID:25741868
- KLK3: IEP PMID:10069662
- KLK4: disease progression, IEP PMID:18687310 | severity, IEP PMID:19190825
- KMT2B: severity, IEP PMID:24491801
- KMT2D: IEP PMID:23754336
- KMT2E: IEP PMID:23754336
- KRAS: IAGP from OMIM; IAGP PMID:19820367; IAGP from ClinVar PMID:25741868
- KRT81: susceptibility, IAGP PMID:32678982
- KRTAP9-7: IAGP from ClinVar PMID:25741868
- KRTAP9-9: IAGP from ClinVar PMID:25741868
- KSR1: disease progression, IEP PMID:24909178
- L3MBTL1: severity, IEP PMID:21837478
- LCP1: IAGP from ClinVar PMID:25741868
- LEP: IEP PMID:16019138
- LEPROTL1: IAGP from ClinVar PMID:25741868
- LETMD1: IEP PMID:19208263
- LHCGR (luteinizing hormone/choriogonadotropin receptor): IAGP PMID:17709176 | onset, IAGP PMID:12679452 | severity, IAGP PMID:17692113
- LIFR: IAGP from ClinVar PMID:25741868
- LNPEP: IEP PMID:10508127
- LRP12: IAGP from ClinVar PMID:25741868
- LSP1: IAGP PMID:26191300 | susceptibility, IAGP PMID:21127985
- LTA: susceptibility, IAGP PMID:11841482; IAGP PMID:18409070
- MANF: susceptibility, IAGP PMID:8971156
- MAP2K1: IEP PMID:10216485
- MAP2K2 (mitogen-activated protein kinase kinase 2): IEP PMID:10216485
- MAP2K3: IEP PMID:12618338; IEP PMID:24233520
- MAP2K7: HEP PMID:32601196 | exacerbates, ISO PMID:21317887
- MAP3K1: IAGP PMID:17529967; IEP PMID:18036273 | disease progression, IAGP PMID:17997823
- MAP3K8: IEP PMID:10490831
- MAPK1: IEP PMID:15928662
- MAPK15 (mitogen-activated protein kinase 15): disease progression, IEP PMID:12917323
- MAPT: disease progression, IEP PMID:18668363
- MC1R: IAGP from ClinVar PMID:10631149
- MCPH1: severity, IAGP PMID:23296058
- MDM2: ISO PMID:15844214
- MGMT: severity, IEP PMID:15741301 | susceptibility, IAGP PMID:16014702
- MIER3: disease progression, IEP PMID:34242623 | exacerbates, IDA PMID:34242623
- MIR143: IEP PMID:32104069
- MIR145: IEP PMID:32104069
- MIR152: IEP PMID:26958084
- MIR21: IEP PMID:22638884; IEP PMID:32104069; ISO PMID:32157513 | severity, HEP PMID:18812439
- MIR221: ISO PMID:32157513
- MIR222: ISO PMID:32157513
- MIR31 (microRNA 31): IEP PMID:32104069
- MIR429: ISO PMID:32157513
- MIR494: IEP PMID:28055013
- MITF: IAGP from ClinVar PMID:25741868
- MKI67: IDA PMID:21880954 | disease progression, IEP PMID:22004841
- MLH1: IAGP from ClinVar; IAGP from ClinVar PMID:16142001; IAGP from ClinVar PMID:17576681; 2 more
- MME: IAGP from ClinVar PMID:25741868
- MMP1 (matrix metallopeptidase 1): IEP PMID:18366705 | disease progression, IEP PMID:21835023 | susceptibility, IAGP PMID:12473595
- MMP3 (matrix metallopeptidase 3): IAGP PMID:17058024
- MMP8: disease progression, IAGP PMID:17974962; IEP PMID:18366705
- MRE11: IAGP from ClinVar PMID:23080121; IAGP from ClinVar PMID:25741868
- MSH2: IAGP from ClinVar; IAGP from ClinVar PMID:10422993; IAGP from ClinVar PMID:12624141; 4 more | susceptibility, IAGP PMID:16252083
- MSH6: IAGP from ClinVar; IAGP from ClinVar PMID:15236168; IAGP from ClinVar PMID:15483016; 10 more
- MUC1: IDA PMID:8869094
- MUTYH: IAGP from ClinVar; IAGP from ClinVar PMID:25741868
- MYC: ISO PMID:22614519; ISS from MouseDO | severity, IAGP PMID:10706127
- MYD88: exacerbates, IEP PMID:26596839
- MYO5A: IAGP from ClinVar PMID:25741868
- NBN: IAGP from ClinVar PMID:11952644; IAGP from ClinVar PMID:16415040; IAGP from ClinVar PMID:17894553; 4 more | disease progression, IEP PMID:17337132 | susceptibility, IAGP PMID:17899368; IAGP PMID:17932350
- NBPF3: IAGP from ClinVar PMID:25741868
- NCOA3 (nuclear receptor coactivator 3): ISO PMID:20051871
- NCOA6: IAGP PMID:10567404
- NCOR2: disease progression, IEP PMID:19904269
- NF1: IAGP from ClinVar PMID:10712197; IAGP from ClinVar PMID:25741868
- NF2: IAGP from ClinVar PMID:25741868
- NFKB1: treatment, IAGP PMID:28797847
- NME1: disease progression, IEP PMID:8605098
- NOD2: susceptibility, IAGP PMID:16267612
- NOS3: disease progression, IAGP PMID:17891484 | susceptibility, IAGP PMID:17063466
- NOTCH2: IAGP from ClinVar PMID:25741868
- NQO1: IAGP from ClinVar PMID:10393869; IEP PMID:23897704; ISO PMID:28264783
- NQO2: susceptibility, IAGP from OMIM
- NUF2: disease progression, IEP PMID:31140425; IEP PMID:31198978
- OGG1: IAGP PMID:16614128; IEP PMID:11536371 | disease progression, IDA PMID:24395279 | susceptibility, IAGP PMID:21153698; IAGP PMID:24076439; IAGP PMID:24606430
- PAK1: IAGP PMID:17486065; IEP PMID:16705121; IEP PMID:28055013
- PALB2: IAGP from ClinVar; IAGP from ClinVar PMID:100849; IAGP from ClinVar PMID:17200668; 16 more
- PDGFA: IEP PMID:8619189
- PDGFB: IAGP from ClinVar PMID:25741868
- PDGFRB: IEP PMID:17390053
- PGF: disease progression, IEP PMID:22270936
- PHB1: IAGP from ClinVar | susceptibility, IAGP from OMIM; IAGP PMID:11377649
- PIK3CA: IAGP from OMIM; IAGP from ClinVar PMID:15016963; IAGP from ClinVar PMID:15520168; 1 more
- PLAU: IEP PMID:22296682 | treatment, ISO PMID:19500378
- PLCG1 (phospholipase C gamma 1): IEP PMID:9703922
- PLPP4: IEP PMID:16818692
- PMEPA1: IEP PMID:14639658
- PMS1: IAGP from ClinVar PMID:25741868
- PMS2: IAGP from ClinVar; IAGP from ClinVar PMID:15256438; IAGP from ClinVar PMID:16619239; 8 more
- POLD1: IAGP from ClinVar PMID:23376243
- POLE (DNA polymerase epsilon, catalytic subunit): IAGP from ClinVar PMID:23263490; IAGP from ClinVar PMID:25741868; IAGP from ClinVar PMID:28492532
- POLH: IAGP from ClinVar PMID:25741868
- POLQ: IAGP from ClinVar PMID:25741868
- PON1: susceptibility, IAGP PMID:17428620
- PPM1D: IAGP from OMIM
- PPP2R2B: disease progression, IAGP PMID:20669227
- PRAME: IEP PMID:17624586
- PRKAA1 (protein kinase AMP-activated catalytic subunit alpha 1): IAGP PMID:22562547
- PSEN2: susceptibility, IAGP PMID:16474849
- PTEN: IAGP from ClinVar; IAGP from ClinVar PMID:10866302; IAGP from ClinVar PMID:16773562; 6 more | disease progression, IEP PMID:12055674
- PTGES3: IEP PMID:20847343
- PTGS1: IEP PMID:9521170
- PTK2B: IAGP PMID:16457699
- PTPN13: susceptibility, IAGP PMID:24338422
- PTPRK: IAGP from ClinVar PMID:25741868
- RAC1: IEP PMID:22345078 | exacerbates, IEP PMID:25557791
- RAD50: IAGP from ClinVar PMID:16385572; IAGP from ClinVar PMID:19409520; IAGP from ClinVar PMID:25741868
- RAD51: IAGP from OMIM; IEP PMID:17942895 | resistance, IAGP PMID:17301259 | susceptibility, IAGP PMID:16624550; IAGP PMID:17180310; IAGP PMID:17999359; 1 more
- RAD51B (RAD51 paralog B): IAGP from ClinVar PMID:16778173
- RAD51C: IAGP from ClinVar; IAGP from ClinVar PMID:17576681; IAGP from ClinVar PMID:20400963; 3 more
- RAD51D: IAGP from ClinVar PMID:25741868
- RAD54L: IAGP from ClinVar; IAGP from OMIM; IAGP from ClinVar PMID:25741868
- RALGDS: IAGP from ClinVar PMID:25741868
- RASSF1 (Ras association domain family member 1): IDA PMID:18425370 | susceptibility, IDA PMID:18483325
- RB1CC1: IAGP from ClinVar; IAGP from OMIM; IAGP PMID:12068296
- RECQL4: IAGP from ClinVar PMID:25741868; IAGP from ClinVar PMID:28492532
- REL: IEP PMID:10713699
- RELB: IDA PMID:9724088; IEP PMID:21640702
- RERG: severity, IEP PMID:11533059
- RET: IAGP from ClinVar PMID:10646792; IAGP from ClinVar PMID:11955539
- RFC1: IAGP from ClinVar PMID:25741868
- RHOA: disease progression, IEP PMID:18575772 | severity, IEP PMID:12237774
- RHOB (ras homolog family member B): severity, IEP PMID:12237774
- RHOC: severity, IEP PMID:12237774
- RNF20: IDA PMID:18832071
- RUNX2: IEP PMID:32198086
- RUNX3 (RUNX family transcription factor 3): IAGP PMID:16818622
- SDHC: IAGP from ClinVar PMID:23175444
- SERPINE1: IEP PMID:15448007
- SETD5: IEP PMID:35063407
- SHC1: IEP PMID:31202267
- SHMT1: resistance, IAGP PMID:17896178
- SIX1: severity, IEP PMID:9770533
- SKP2: IEP PMID:19350629
- SLC67A1 (solute carrier family 67 member 1): IAGP from ClinVar; IAGP from OMIM
- SLX4: IAGP from ClinVar
- SMAD4: IAGP from ClinVar PMID:28492532
- SMAD7: IAGP from ClinVar PMID:25741868
- SMARCA4 (SWI/SNF related BAF chromatin remodeling complex subunit ATPase 4): IAGP from ClinVar; ISS from MouseDO
- SNCG: disease progression, IEP PMID:16821081
- SNW1: susceptibility, IAGP PMID:19377877
- SOD2: IAGP PMID:15883815
- SOX2: disease progression, IDA PMID:22832207; IEP PMID:21822303 | treatment, IMP PMID:22561374
- SP100: IAGP from ClinVar PMID:25741868
- SPINT1: severity, IEP PMID:14734471
- SRSF5: severity, IEP PMID:17651715
- STAT1: ISS from MouseDO | disease progression, IEP PMID:17868458
- STAT3: disease progression, IDA PMID:22374428 | susceptibility, IAGP PMID:17639043 | treatment, IMP PMID:15374974; IMP PMID:21740845
- STK11: IAGP from ClinVar PMID:17711506; IAGP from ClinVar PMID:25503501; IAGP from ClinVar PMID:25741868
- SULT1A1: IAGP PMID:16175316
- SULT1E1: susceptibility, IAGP PMID:15894657; IAGP PMID:17372239
- SYT13: severity, IEP PMID:36630025
- TACC3: IAGP from ClinVar PMID:25741868
- TCF7L2: susceptibility, IAGP PMID:24338422
- TERC: IEP PMID:11051224
- TERF1: IEP PMID:18720522
- TERT: IAGP from ClinVar PMID:20301779
- TES (testin LIM domain protein): IAGP from ClinVar PMID:25741868 | disease progression, IEP PMID:22957844 | severity, IEP PMID:23715752
- TET2: IEP PMID:30713804
- TFRC: IAGP from ClinVar PMID:25741868; IEP PMID:14965443 | severity, IEP PMID:11299801
- TGFB1: IEP PMID:7543740 | disease progression, IEP PMID:18075785 | severity, IAGP PMID:20640597 | susceptibility, IAGP PMID:20232138 | treatment, IEP PMID:2021547
- THRA: IEP PMID:12082618
- THRB (thyroid hormone receptor beta): IEP PMID:12082618; ISO PMID:20082849
- TIMP1: disease progression, IEP PMID:17114213; IEP PMID:17478562; IEP PMID:18172859
- TIMP3: disease progression, IEP PMID:16256342
- TK1: IEP PMID:10883887
- TLR2: susceptibility, IAGP PMID:22560646
- TLR4: susceptibility, IAGP PMID:22560646; IAGP PMID:23510418
- TLR9: IEP PMID:18922969
- TLX3: IAGP from ClinVar PMID:25741868
- TNC: IAGP from ClinVar PMID:25741868
- TNF: IEP PMID:19967414 | susceptibility, IAGP PMID:17216494; IAGP PMID:18409070
- TNFAIP3: ameliorates, IMP PMID:28892081
- TP53: IAGP from ClinVar; IAGP from OMIM; IAGP from ClinVar PMID:10064694; 16 more
- TP73 (tumor protein p73): IAGP PMID:14732927; IDA PMID:11103943; IDA PMID:11139314 | disease progression, IAGP PMID:16950799
- TSC1: IAGP from ClinVar PMID:25741868 | disease progression, IEP PMID:15951164
- TSC2: disease progression, IEP PMID:15951164
- TSG101: IEP PMID:17369844 | disease progression, IAGP PMID:10930114 | severity, IAGP PMID:10618725
- TUT4: severity, IEP PMID:21453498
- TWIST1: disease progression, IGI PMID:27524420
- TYR: IAGP from ClinVar PMID:10766867; IAGP from ClinVar PMID:1429711
- UBR5: exacerbates, IGI PMID:28330927
- UGT1A1 (UDP glucuronosyltransferase family 1 member A1): IAGP PMID:16637266
- UNG: IAGP from ClinVar PMID:25741868
- UROD: IEP PMID:2276414
- VDR: IAGP PMID:11461072; IAGP PMID:15328186; IAGP PMID:18419802; 3 more | disease progression, IAGP PMID:19124512; IAGP PMID:23554871 | onset, IAGP PMID:19588543
- VTI1A: IAGP from ClinVar PMID:25741868
- WIF1: IDA PMID:16501252
- WNT2: IEP PMID:15736421
- WNT3: IEP PMID:11604997
- WNT7B: IEP PMID:15492823
- WNT9A: IEP PMID:11713592
- WRAP53: IAGP from ClinVar; IEP PMID:26460974
- WRN: IAGP from ClinVar PMID:10069711; IAGP PMID:17301258; IAGP PMID:19205873
- WT1: disease progression, IEP PMID:19407365
- WWOX: IAGP from ClinVar PMID:25741868
- XIAP: IEP PMID:19563669
- XPO5: susceptibility, IAGP PMID:21552306
- XRCC2: IAGP from ClinVar PMID:25330149; IAGP from ClinVar PMID:26845104
- XRCC3 (X-ray repair cross complementing 3): IAGP from OMIM
- ZFHX3: exacerbates, IEP PMID:33217982
- ZFP36: disease progression, IEP PMID:32248342

Genes annotated directly: ISS from MouseDO (5):
ERBB2, ESPL1, HGF, MET, WNT1

Shown not to apply (27):
- ADIPOQ : no association, IAGP PMID:19723917
- ADIPOR1 : no association, IAGP PMID:19723917
- ADIPOR2 (adiponectin receptor 2)
- APOE : no association, IAGP PMID:16752225
- BARD1 : no association, IAGP PMID:16333312; IAGP PMID:17333333; IAGP PMID:17972171
- CAV1 : no association, IAGP PMID:21965771
- COMT : no association, IAGP PMID:15285606
- CYP1A1 : no association, IAGP PMID:12496044; IAGP PMID:17603290; IAGP PMID:9426059
- CYP3A4 (cytochrome P450 family 3 subfamily A member 4): no association, IAGP PMID:15180491
- ESR1 : no association, IAGP PMID:15034868; IAGP PMID:20846920
- ESR2 : no association, IAGP PMID:19321582
- F5 : no association, IAGP PMID:25407022
- HFE : no association, IAGP PMID:15894659
- IGFBP1 : no association, IEP PMID:17287408
- IGFBP3 : no association, IAGP PMID:12925957
- IGFBP6 : no association, IEP PMID:17287408
- IL18 : no association, IAGP PMID:19152241
- NOS3 : no association, IAGP PMID:16807677
- OGG1 : no association, IAGP PMID:11536371; IAGP PMID:16492928; IAGP PMID:16614128; 2 more
- PHB1 : no association, IAGP PMID:14652295
- RNASEL (ribonuclease L): no association, IAGP PMID:15330212
- TGFB1 : no association, IAGP PMID:17848193; IAGP PMID:20157775
- TLR4 : no association, IAGP PMID:19810822
- TNF : no association, IAGP PMID:11841482; IAGP PMID:17216494
- TP73 : no association, IAGP PMID:10634515
- VDR : no association, IAGP PMID:11461072; IAGP PMID:14749534; IAGP PMID:23300018
- WRAP53 : no association, IAGP PMID:25134915

Disease: breast cancer
An organ system cancer that originates in the mammary gland.
Identifier: DOID:1612
Synonyms: BRCATA; breast malignant neoplasms; breast malignant tumor; breast malignant tumors; cancer of breast; malignant neoplasm breast
Parent terms: is a organ system cancer; is a Breast Neoplasms
Child terms with annotated genes: female breast cancer (10); HER2 negative breast cancer (13); hormone receptor-positive breast cancer (3); hormone receptor-negative breast cancer (14); male breast cancer (2); breast sarcoma (3); breast carcinoma (314); hereditary breast ovarian cancer syndrome (183); Breast Cancer, Familial (7082)
